# Hand pain

Organism: Homo sapiens
Source: Human Phenotype Ontology gene annotations

An unpleasant sensation characterized by physical discomfort localized to the hand.

Genes with this phenotype in their diseases (2):
- IDUA (alpha-L-iduronidase): Hurler-Scheie syndrome (OMIM:607015, 1/1)
- COMP (cartilage oligomeric matrix protein): carpal tunnel syndrome 2 (OMIM:619161, 13/14)

Identifier: HP:0046505
Parent terms: is a Upper limb pain
